adult subretinal glial cell
Drosophila melanogaster, Alliance of Genome Resources curated wild-type expression

Glial cell belonging to either of the two layers of the perineurium in the adult optic lobe (Edwards and Meinertzhagen, 2010; Kremer et al., 2017). They are found between the retina and the cell body rind of the lamina and enwrap the entrance points of the photoreceptor axon bundles (Kremer et al., 2017).

Identifier: FBbt:00004210
Synonyms: sub-retinal glial cell
Parent terms: is a adult brain surface glial cell; is a adult optic lobe glial cell
Child terms with annotated genes: fenestrated glial cell (3); pseudocartridge glial cell (3)

Genes expressed here (4):
- Bsg (Basigin): (adult stage, in situ reporter) PMID:17729283
- rb (ruby): (adult stage, RNA in situ) PMID:10790396
- svp (seven up): (third instar larval stage, in situ reporter) PMID:8798144
- yki (yorkie): (third instar larval stage, immunohistochemistry) PMID:22069188

Further genes annotated to more specific terms (5):
Gli moody Ntan1 Vmat sws
